Organism: Mus musculus
Source: Alliance of Genome Resources curated wild-type expression
Aspect: anatomical structure

Genes expressed here (2):
- Col2a1 (collagen, type II, alpha 1): (TS22, RNA in situ) PMID:32319178
- Sox9 (SRY (sex determining region Y)-box 9): (TS22, RNA in situ) PMID:32319178

Structure: stapes cartilage condensation
Identifier: EMAPA:18230
Parent terms: is a ossicle cartilage condensation
